Cacna2d1
Mus musculus, miEAA, miRTarBase mature

microRNAs (2):
mmu-miR-17-5p mmu-miR-301b-3p
